# glioblastoma proneural subtype

Organism: Mus musculus
Source: Alliance of Genome Resources disease annotations
Evidence codes: IEA electronic annotation

A glioblastoma that is characterized by IDH1 and p53 mutations and Platelet Derived Growth Factor A amplification.

Associated genes (1):
- Rb1 (RB transcriptional corepressor 1): marker via orthology, IEA based on RB1 (Hsa)

Identifier: DOID:0050804
Parent terms: is a glioblastoma
